Disease: neutrophilic asthma
Species: Rattus norvegicus
Database: Rat Genome Database disease ontology annotations
Description: This disease is an asthma that is associated with airway neutrophilia and is the most common type of non-eosinophilic asthma. Neutrophilia correlates with asthma severity and resistance to corticosteroids.
Identifier: DOID:9000222
Synonyms: NA
Parent terms: is a asthma
Evidence codes: ISO sequence orthology

Genes annotated directly (3):
- Il17a (interleukin 17A): ISO PMID:34825300
- Il17f (interleukin 17F): ISO PMID:34825300
- Il6 (interleukin 6): ISO PMID:34825300
